Slc33 acetyl-coa transporters (SLC33)
Drosophila melanogaster, FlyBase gene groups

Identifier: FBgg0000697
Parent terms: subgroup of Transmembrane carrier proteins (SLC)

Members (1):
- CG9706 (uncharacterized protein)
